# esterification

Organism: Homo sapiens
Source: Harmonizome dataset GeneRIF Biological Term Annotations
Set type: biological term
Association: gene-biological term associations from literature-supported statements describing functions of genes
Measurement: association by literature curation

Genes (19):
MIR27A, HBB, PCNA, CD36, HBA1, PNPLA4, SOAT2, HP, APOA1, SOAT1, MIR27B, LCAT, APOE, NPC1L1, ABHD5, APOB, CPT2, CCKBR, ACAT2
